GO term: negative regulation of endocytosis
Species: Saccharomyces cerevisiae S288C
Database: Gene Ontology annotations
Description: Any process that stops, prevents, or reduces the frequency, rate or extent of endocytosis.
Identifier: GO:0045806
Synonyms: down regulation of endocytosis; down-regulation of endocytosis; downregulation of endocytosis
Parent terms: is a regulation of endocytosis; is a negative regulation of transport; is a negative regulation of cellular component organization
Regulates: negatively regulates endocytosis
Child terms with annotated genes: negative regulation of receptor-mediated endocytosis (2)
Aspect: biological process
Evidence codes: IMP mutant phenotype

Genes annotated directly (1):
- NPR1 (serine/threonine protein kinase NPR1): involved in, IMP PMID:22118465

Further genes annotated to more specific terms (2):
AKL1, PRK1
